Organism: Homo sapiens
Source: DisGeNET, all sources
Class: Disease or Syndrome

Score 0.1 to 0.3 (2):
- CLCN7 (Cl-/H+ antiporter 7)
- ADO (2-aminoethanethiol dioxygenase)

Score below 0.1, mostly text-mined (12):
- LRP5 (LDL receptor related protein 5)
- BGLAP (bone gamma-carboxyglutamate protein)
- IFNG (interferon gamma)
- ACP5 (acid phosphatase 5, tartrate resistant)
- BTF3P11 (basic transcription factor 3 pseudogene 11)
- CD14 (CD14 molecule)
- CYP19A1 (cytochrome P450 family 19 subfamily A member 1)
- FN1 (fibronectin 1)
- TNFRSF11B (TNF receptor superfamily member 11b)
- TGFB1 (transforming growth factor beta 1)
- TNFSF11 (TNF superfamily member 11)
- TCIRG1 (T cell immune regulator 1, ATPase H+ transporting V0 subunit a3)

Disease: Autosomal Dominant Osteopetrosis
UMLS: C4272579
